GO term: phosphatase binding
Species: Xenopus laevis
Database: Gene Ontology annotations
Description: Binding to a phosphatase.
Identifier: GO:0019902
Parent terms: is a enzyme binding
Child terms with annotated genes: protein phosphatase binding (18)
Aspect: molecular function
Evidence codes: IEA electronic annotation

Genes annotated directly (1):
- ppp1r36.L (protein phosphatase 1 regulatory subunit 36 L homeolog): enables, IEA

Further genes annotated to more specific terms (18):
mtmr4.L mtmr3.S mtmr3.L phactr4.L ppp6r2.L ppp6r1.S ppp1r3c.L ppp6r3.L shoc2.S mtmr4.S ppp6r3.S arpp19.L ppp1r3c.S mastl.L ppp6r1.L arpp19.S phactr4.S ensa.S
